GO term: negative regulation of protein refolding
Species: Mus musculus
Database: Gene Ontology annotations
Description: Any process that decreases the rate, frequency, or extent of protein refolding. Protein refolding is the process carried out by a cell that restores the biological activity of an unfolded or misfolded protein, using helper proteins such as chaperones.
Identifier: GO:0061084
Parent terms: is a regulation of protein refolding; is a negative regulation of protein folding
Regulates: negatively regulates protein refolding
Aspect: biological process
Evidence codes: IEA electronic annotation; ISO sequence orthology; ISS sequence or structural similarity

Genes annotated directly (4):
- Bag5 (BCL2-associated athanogene 5): involved in, ISO; ISS PMID:15603737
- Hdac4 (histone deacetylase 4): involved in, ISO
- Pdcl (phosducin-like): involved in, ISO
- Snrnp70 (small nuclear ribonucleoprotein 70 (U1)): involved in, IEA; ISO
